Set: hypopituitarism
Species: Homo sapiens
Database: Harmonizome dataset GeneRIF Biological Term Annotations
Description: Diminution or cessation of secretion of one or more hormones from the anterior pituitary gland (including LH; FOLLICLE STIMULATING HORMONE; SOMATOTROPIN; and CORTICOTROPIN). This may result from surgical or radiation ablation, non-secretory PITUITARY NEOPLASMS, metastatic tumors, infarction, PITUITARY APOPLEXY, infiltrative or granulomatous processes, and other conditions.. A condition of diminution or cessation of secretion of one or more hormones from the anterior pituitary gland. This may result from surgical or radiation ablation, non-secretory pituitary neoplasms, metastatic tumors, infarction, pituitary apoplexy, infiltrative or granulomatous processes, and other conditions. (Experimental Factor Ontology, EFO_0001380)
Set type: biological term
Association: gene-biological term associations from literature-supported statements describing functions of genes
Measurement: association by literature curation

Genes (13):
GHR, HESX1, LHX3, LHX4, MYC, NPPB, PAX6, POU1F1, PROK2, PROKR2, PROP1, SIX3, SOX3
